POU2F3 (Homo sapiens): relations recorded in MSigDB transcription factor motif sets

POU2F3 has its expression controlled by AR; GATA1; MAZ; POU2F1; REL; RELA; TCF3.